# JDP2 (Jun dimerization protein 2)

Organism: Homo sapiens
Source: ChEA3 tissue library, hematopoietic
Content: genes co-expressed with the factor in samples of this tissue

Co-expressed genes (300):
ARRB2, EFHD2, ITGAM, NFAM1, RNF166, FMNL1, THEMIS2, ADGRG3, CSGALNACT2, UPP1, SPI1, FCN1, ARL8A, BST1, PNPLA2, S100P, IRS2, S100A9, VSIR, C5AR1, PLEKHO2, AP5B1, FCAR, PER1, AC006946.12,
CTD-3214H19.16, TLR2, CEBPB, ZBTB7B, FGR, GRINA, SNX18, B4GALT5, BPI, SMARCD3, STX11, SLC15A3, NCF2, ACSL1, CHMP4B, GLT1D1, PXN, TMEM170B, MYO1F, CCDC88B, HK3, UBTD1, HLX, PRRT4, VASP,
NBEAL2, SAP30, TAMALIN, DENND3, TCIRG1, RIN3, ARG1, PHC2, ZYX, CYBA, SIRPA, S100A8, BCL6, PLPPR2, CEBPD, MAFB, STIMATE-MUSTN1, TMEM89, KLF13, RP11-379K17.9, GMIP, SLC6A6, CSTA, FURIN, RAB27A,
KCNQ1, CSF3R, ITGB2, PREX1, ALOX5, FUT4, RFLNB, MXD1, APOBR, ADAM8, CFP, HLA-B, CLEC4D, RARA, GRK6, OSCAR, P2RY13, PLBD1, ELF4, SBNO2, TMEM127, CORO1A, SH3BP2, COTL1, MMP25,
CYBB, GNAI2, RILPL2, ABCA13, ANXA11, TLR4, HLA-C, JUNB, LCN2, RAB44, CARD19, CEACAM4, PELI1, IL1R2, LTF, WAS, IRAK3, BCL3, ZC3H12A, CITED2, FOSL2, LASP1, SLPI, EHD1, PRAM1,
LRRC4, EMILIN2, PITPNM1, MAPK7, ZNF467, HCG4P8, METRNL, ZDHHC18, LMTK1, CYP4F3, HLA-A, GABARAPL1, RAB5C, BTG1, DEFA1, KIF21B, ALDH3B1, MID1IP1, RNF19B, IL17RA, MCL1, ITM2B, PFKFB3, TNFAIP3, C3AR1,
CKAP4, LTB4R2, GRK2, OGFR, MBD6, CDKN2D, IVNS1ABP, SLC75A1, AC093162.5, IFNGR1, PLEKHM2, TSPO, LYZ, MAPKAPK2, TSC22D3, ULK1, RNF149, MIDN, RAB31, FBRS, GRN, MARK2, SERPINA1, ANXA3, ITPRIP,
RELT, NTNG2, RP1-229K20.5, TXNIP, GCA, RETN, LRP10, ANKRD13D, CH17-296N19.1, LRRC25, CORO7, MAP7D1, MGAT1, CSNK1D, APLP2, MAP3K3, RP5-966M1.6, ZDHHC7, ARAP1, ISY1-RAB43, NPEPL1, TRIB1, TKT, IL13RA1, UNC93B1,
NADK, TREM1, ZMYND15, NCF1C, SRGN, TFE3, TNFRSF1B, PSAP, ZDHHC20, MNDA, CTSS, PIM3, IER3, CTSD, RAB32, MRTFA, NFIL3, GAS7, TBC1D2, BRI3, ANXA1, MAP2K1, RASGRP4, AC018755.18, ZFAND5,
RNASET2, CTSZ, CFD, QSOX1, DNAJC5, GJB6, RP11-392E22.5, CEACAM6, SLC11A1, SLC9A8, SUN2, ARHGAP30, EVI2B, RP11-574K11.31, INO80B-WBP1, PGLYRP1, LAPTM5, CSRNP1, LIPN, LAMP1, DYSF, TGOLN2, ARHGEF1, SLC22A15, PPP1R18,
AZU1, CEBPE, CEACAM3, ADGRE5, RGS19, CNN2, ACVR1B, G0S2, SH3BP1, MMP9, PRKCD, BASP1, PADI4, CRISP3, MYH9, MYO9B, MCEMP1, ZFAND3, PIK3R5, DUSP1, OGFRL1, RASAL3, OLIG1, IL10RA, ABTB1,
UBALD2, TRAPPC14, TNFAIP2, ACKR3, RP3-431A14.4, TEPSIN, ABHD17A, PBX2, ARHGAP45, FCGR1A, ATG2A, PSTPIP1, RHOB, DOK3, C19orf38, TAF10, RAP1GAP2, MBD2, CYTH1, RASSF5, ASAH1, ZFP36, PHF1, GNB2, B3GNT5
